Gene list: abnormal t-helper 2 cell differentiation
Species: Mus musculus (genes given as human orthologs)
Database: Harmonizome dataset MPO Gene-Phenotype Associations
Description: atypical production of or inability to produce the type of T-helper cell whose cytokine production promotes defense against extracellular parasites and humoral immune responses typical of allergy (Mammalian Phenotype Ontology, MP_0008092)
Link: http://www.informatics.jax.org/searches/Phat.cgi?id=MP:0008092
Set type: phenotype
Association: gene-phenotype associations from phenotyping studies of knockout mice
Measurement: association by various assays depending on phenotype

Genes (14):
STAT6, ICOSLG, MAP4K3, RSAD2, IL17RA, TSLP, BHLHE41, BATF, C3AR1, PGAP3, CARD11, IL4, CISH, IL13
